Organism: Homo sapiens
Source: Harmonizome dataset NURSA Protein Complexes
Set type: protein complex
Association: protein-protein complex associations by identification of protein in complex recovered using IP-MS
Measurement: protein complex by immuno-precipitation followed by mass spectrometry

Genes (69):
- C4A (complement C4A (Chido/Rodgers blood group))
- CCDC25 (coiled-coil domain containing 25)
- CEP85 (centrosomal protein 85)
- CLTC (clathrin heavy chain)
- CSTA (cystatin A)
- DCD (dermcidin)
- DDX17 (DEAD-box helicase 17)
- DDX21 (DExD-box helicase 21)
- DDX5 (DEAD-box helicase 5)
- DSG1 (desmoglein 1)
- DSP (desmoplakin)
- EEF1A1 (eukaryotic translation elongation factor 1 alpha 1)
- EXOSC10 (exosome component 10)
- FLNA (filamin A)
- GAR1 (GAR1 ribonucleoprotein)
- GPATCH4 (G-patch domain containing 4 (gene/pseudogene))
- GTF2I (general transcription factor IIi)
- HDAC1 (histone deacetylase 1)
- HNRNPH1 (heterogeneous nuclear ribonucleoprotein H1)
- HNRNPK (heterogeneous nuclear ribonucleoprotein K)
- HNRNPM (heterogeneous nuclear ribonucleoprotein M)
- HNRNPU (heterogeneous nuclear ribonucleoprotein U)
- HRNR (hornerin)
- HSP90AB1 (heat shock protein 90 alpha family class B member 1)
- HSPA1A (heat shock protein family A (Hsp70) member 1A)
- HSPA5 (heat shock protein family A (Hsp70) member 5)
- HSPA8 (heat shock protein family A (Hsp70) member 8)
- HSPB1 (heat shock protein family B (small) member 1)
- LMNA (lamin A/C)
- LYZ (lysozyme)
- MKI67 (marker of proliferation Ki-67)
- MLH1 (mutL homolog 1)
- MSH6 (mutS homolog 6)
- MTREX (Mtr4 exosome RNA helicase)
- NUCLEOLIN (nucleolin multifunctional protein)
- NUMA1 (nuclear mitotic apparatus protein 1)
- PBRM1 (polybromo 1)
- PCBP1 (poly(rC) binding protein 1)
- PCBP2 (poly(rC) binding protein 2)
- PLEKHM1 (pleckstrin homology and RUN domain containing M1)
- POLDIP3 (DNA polymerase delta interacting protein 3)
- POLR1E (RNA polymerase I subunit E)
- RAB10 (RAB10, member RAS oncogene family)
- RBM7 (RNA binding motif protein 7)
- RBMX (RNA binding motif protein X-linked)
- RFC2 (replication factor C subunit 2)
- RFC4 (replication factor C subunit 4)
- RFC5 (replication factor C subunit 5)
- RIF1 (replication timing regulatory factor 1)
- RPL7 (ribosomal protein L7)
- RPLP0 (ribosomal protein lateral stalk subunit P0)
- RPS4X (ribosomal protein S4 X-linked)
- RUVBL1 (RuvB like AAA ATPase 1)
- RUVBL2 (RuvB like AAA ATPase 2)
- SMARCC2 (SWI/SNF related BAF chromatin remodeling complex subunit C2)
- SPATA7 (spermatogenesis associated 7)
- TARDBP (TAR DNA binding protein)
- TBC1D32 (TBC1 domain family member 32)
- TOP2A (DNA topoisomerase II alpha)
- TOP2B (DNA topoisomerase II beta)
- TPR (translocated promoter region, nuclear basket protein)
- TRIM21 (tripartite motif containing 21)
- TUBA1C (tubulin alpha 1c)
- TUBB (tubulin beta class I)
- TUBB4B (tubulin beta 4B class IVb)
- U2AF1 (U2 small nuclear RNA auxiliary factor 1)
- WTAP (WT1 associated protein)
- ZC3H10 (zinc finger CCCH-type containing 10)
- ZCCHC8 (zinc finger CCHC-type containing 8)

Set: SC-582 (MLH1)
